HPS3
Homo sapiens, miEAA, miRTarBase mature

microRNAs (13):
- hsa-miR-487a-3p
- hsa-miR-511-3p
- hsa-miR-6818-5p
- hsa-miR-5011-5p
- hsa-miR-636
- hsa-miR-574-5p
- hsa-miR-3689a-5p
- hsa-miR-3689e
- hsa-miR-6867-5p
- hsa-miR-3689b-5p
- hsa-miR-154-3p
- hsa-miR-410-3p
- hsa-miR-3689f
